regulation of single stranded viral RNA replication via double stranded DNA intermediate
Sus scrofa, Gene Ontology annotations

Any process that modulates the frequency, rate or extent of single stranded viral RNA replication via double stranded DNA intermediate.

Identifier: GO:0045091
Synonyms: regulation of retroviral genome replication
Parent terms: is a regulation of viral genome replication; is a regulation of RNA biosynthetic process
Regulates: regulates single stranded viral RNA replication via double stranded DNA intermediate
Child terms with annotated genes: negative regulation of single stranded viral RNA replication via double stranded DNA intermediate (4); positive regulation of single stranded viral RNA replication via double stranded DNA intermediate (1)
Aspect: biological process
Evidence codes: IEA electronic annotation

Genes annotated directly (1):
- CXCL8 (C-X-C motif chemokine ligand 8): involved in, IEA

Further genes annotated to more specific terms (5):
A0A287A3I4, TOP2A, HMGA2, AICDA, A0A8D1IP51
